GO term: RNA polymerase II CTD heptapeptide repeat S2 phosphatase activity
Species: Sus scrofa
Database: Gene Ontology annotations
Description: Catalysis of the reaction: RNA polymerase II large subunit CTD heptapeptide repeat--phospho-L-serine (consensus YSPTSPS)(position 2) + H2O = RNA polymerase II large subunit + phosphate.
Identifier: GO:0180006
Synonyms: RNA polymerase II C-terminal domain S2 phosphatase activity
Parent terms: is a RNA polymerase II CTD heptapeptide repeat phosphatase activity
Aspect: molecular function
Evidence codes: IEA electronic annotation; ISS sequence or structural similarity

Genes annotated directly (1):
- PPP2CA (protein phosphatase 2 catalytic subunit alpha): enables, ISS; IEA
